Organism: Homo sapiens
Source: Orphanet rare diseases and associated genes

Associated genes (1):
- ALB (albumin): disease-causing germline mutation(s), PMID:7937781 PMID:15996651

Disease: Congenital analbuminemia
Congenital analbuminemia (CAA) is characterized by the absence or dramatic reduction of circulating human serum albumin (HSA).
Identifier: ORPHA:86816
Parent terms: is a Rare genetic hematologic disease; is a Rare hematologic disease
